Organism: Homo sapiens
Source: Enrichr library GO Biological Process 2026
Set type: genes annotated to a Gene Ontology biological process
Resource: http://www.geneontology.org/

Genes (35):
CARD9 CCL1 DDIT3 FOXP3 IFNG IL12A IL12B IL12RB1 IL15 IL18 IL2 IL21 IL23A IL23R IL36RN IL6 LY9 MYD88 NCKAP1L NOD2 NR1H4 OPA1 OSM PHB1 PRKCQ
PRNP RFTN1 SLAMF6 SLC7A5 SPHK1 TGFB1 TLR4 TNFSF4 VSIR ZBTB7B

Set: Regulation of Interleukin-17 Production (GO:0032660)
